Organism: Homo sapiens
Source: CellMarker 2.0
Tissue: Fetal gonad
Condition: normal

Marker genes (216):
- RFWD3 (ring finger and WD repeat domain 3): single-cell sequencing (PMID 28457750)
- ELF1 (E74 like ETS transcription factor 1): single-cell sequencing (PMID 28457750)
- AKAP12: single-cell sequencing (PMID 28457750)
- PLK2: single-cell sequencing (PMID 28457750)
- ITGB3BP: single-cell sequencing (PMID 28457750)
- FLRT2: single-cell sequencing (PMID 28457750)
- TACC3: single-cell sequencing (PMID 28457750)
- NR2F1-AS1: single-cell sequencing (PMID 28457750)
- FKBP1A: single-cell sequencing (PMID 28457750)
- KNTC1 (kinetochore associated 1): single-cell sequencing (PMID 28457750)
- HMGB1 (high mobility group box 1): single-cell sequencing (PMID 28457750)
- NFIB: single-cell sequencing (PMID 28457750)
- CPAP: single-cell sequencing (PMID 28457750)
- RAMP2: single-cell sequencing (PMID 28457750)
- CARD8: single-cell sequencing (PMID 28457750)
- ZNF521: single-cell sequencing (PMID 28457750)
- SNAP47: single-cell sequencing (PMID 28457750)
- IFI16: single-cell sequencing (PMID 28457750)
- BNIP3: single-cell sequencing (PMID 28457750)
- DNAJC1: single-cell sequencing (PMID 28457750)
- DPYSL2 (dihydropyrimidinase like 2): single-cell sequencing (PMID 28457750)
- GGH: single-cell sequencing (PMID 28457750)
- KIF23: single-cell sequencing (PMID 28457750)
- NR2F2: single-cell sequencing (PMID 28457750)
- SH3BGRL3: single-cell sequencing (PMID 28457750)
- PTMA: single-cell sequencing (PMID 28457750)
- ZCCHC24: single-cell sequencing (PMID 28457750)
- ARMCX2 (armadillo repeat containing X-linked 2): single-cell sequencing (PMID 28457750)
- INVS: single-cell sequencing (PMID 28457750)
- FANCI: single-cell sequencing (PMID 28457750)
- RANBP1: single-cell sequencing (PMID 28457750)
- CEP152: single-cell sequencing (PMID 28457750)
- HNRNPD: single-cell sequencing (PMID 28457750)
- POLR2E: single-cell sequencing (PMID 28457750)
- CES2: single-cell sequencing (PMID 28457750)
- LMO4: single-cell sequencing (PMID 28457750)
- MYH10: single-cell sequencing (PMID 28457750)
- POLK: single-cell sequencing (PMID 28457750)
- BIN1: single-cell sequencing (PMID 28457750)
- SELENOP: reported as SEPP1; single-cell sequencing (PMID 28457750)
- FN1: single-cell sequencing (PMID 28457750)
- GLTP: single-cell sequencing (PMID 28457750)
- NRP1: single-cell sequencing (PMID 28457750)
- MCUR1: single-cell sequencing (PMID 28457750)
- GPC3: single-cell sequencing (PMID 28457750)
- EFHC1: single-cell sequencing (PMID 28457750)
- COL6A2: single-cell sequencing (PMID 28457750)
- ST6GAL1: single-cell sequencing (PMID 28457750)
- H1-4: reported as HIST1H1E; single-cell sequencing (PMID 28457750)
- IFT27: single-cell sequencing (PMID 28457750)
- PTGR3: single-cell sequencing (PMID 28457750)
- ENTPD1: single-cell sequencing (PMID 28457750)
- CD34: single-cell sequencing (PMID 28457750)
- SASH1: single-cell sequencing (PMID 28457750)
- ADGRL2: single-cell sequencing (PMID 28457750)
- BUB1B: single-cell sequencing (PMID 28457750)
- SMTN: single-cell sequencing (PMID 28457750)
- A2M: single-cell sequencing (PMID 28457750)
- PFN1: single-cell sequencing (PMID 28457750)
- HELLS: single-cell sequencing (PMID 28457750)
- CCNG1: single-cell sequencing (PMID 28457750)
- HLA-E: single-cell sequencing (PMID 28457750)
- LAMA4: single-cell sequencing (PMID 28457750)
- TIMP3: single-cell sequencing (PMID 28457750)
- GARRE1: reported as KIAA0355; single-cell sequencing (PMID 28457750)
- HSPB1: single-cell sequencing (PMID 28457750)
- MGMT: single-cell sequencing (PMID 28457750)
- NSMCE4A (NSE4A component of SMC5/6 complex): single-cell sequencing (PMID 28457750)
- TSPAN4: single-cell sequencing (PMID 28457750)
- ITGAE: single-cell sequencing (PMID 28457750)
- ANXA2: single-cell sequencing (PMID 28457750)
- KIF22: single-cell sequencing (PMID 28457750)
- MARCKS: single-cell sequencing (PMID 28457750)
- TSPO: single-cell sequencing (PMID 28457750)
- TUBB: single-cell sequencing (PMID 28457750)
- CENPK: single-cell sequencing (PMID 28457750)
- STX7: single-cell sequencing (PMID 28457750)
- PCOLCE: single-cell sequencing (PMID 28457750)
- C19orf48P: single-cell sequencing (PMID 28457750)
- PTN (pleiotrophin): single-cell sequencing (PMID 28457750)
- CDKN1C: single-cell sequencing (PMID 28457750)
- GPCPD1: single-cell sequencing (PMID 28457750)
- SNAI2 (snail family transcriptional repressor 2): single-cell sequencing (PMID 28457750)
- SLC39A9: single-cell sequencing (PMID 28457750)
- ACYP1: single-cell sequencing (PMID 28457750)
- GMDS: single-cell sequencing (PMID 28457750)
- MYD88: single-cell sequencing (PMID 28457750)
- HMGB3: single-cell sequencing (PMID 28457750)
- DLGAP5 (DLG associated protein 5): single-cell sequencing (PMID 28457750)
- PDCL: single-cell sequencing (PMID 28457750)
- AEBP1 (AE binding protein 1): single-cell sequencing (PMID 28457750)
- XRCC5: single-cell sequencing (PMID 28457750)
- F2R: single-cell sequencing (PMID 28457750)
- MAN1A1: single-cell sequencing (PMID 28457750)
- BBS4: single-cell sequencing (PMID 28457750)
- DTYMK: single-cell sequencing (PMID 28457750)
- PPP6C: single-cell sequencing (PMID 28457750)
- SPAG5: single-cell sequencing (PMID 28457750)
- ZBTB44 (zinc finger and BTB domain containing 44): single-cell sequencing (PMID 28457750)
- DNTTIP2: single-cell sequencing (PMID 28457750)
- DDAH2: single-cell sequencing (PMID 28457750)
- PPIH: single-cell sequencing (PMID 28457750)
- ITM2A: single-cell sequencing (PMID 28457750)
- RASGRP3: single-cell sequencing (PMID 28457750)
- GPR161: single-cell sequencing (PMID 28457750)
- CAVIN1: reported as PTRF; single-cell sequencing (PMID 28457750)
- THOC3: single-cell sequencing (PMID 28457750)
- PTTG1: single-cell sequencing (PMID 28457750)
- HYCC1: single-cell sequencing (PMID 28457750)
- EPHB4: single-cell sequencing (PMID 28457750)
- CENPN: single-cell sequencing (PMID 28457750)
- ABCB7: single-cell sequencing (PMID 28457750)
- SOX4: single-cell sequencing (PMID 28457750)
- ZNF195: single-cell sequencing (PMID 28457750)
- KLHL7: single-cell sequencing (PMID 28457750)
- MZT1: single-cell sequencing (PMID 28457750)
- EIF4E: single-cell sequencing (PMID 28457750)
- LDHA (lactate dehydrogenase A): single-cell sequencing (PMID 28457750)
- NCAPH: single-cell sequencing (PMID 28457750)
- WDR76: single-cell sequencing (PMID 28457750)
- SSBP2: single-cell sequencing (PMID 28457750)
- WWOX: single-cell sequencing (PMID 28457750)
- GYPC: single-cell sequencing (PMID 28457750)
- FGFR1: single-cell sequencing (PMID 28457750)
- COTL1: single-cell sequencing (PMID 28457750)
- CASP7: single-cell sequencing (PMID 28457750)
- ETS2: single-cell sequencing (PMID 28457750)
- CTDSPL2: single-cell sequencing (PMID 28457750)
- DNMT1: single-cell sequencing (PMID 28457750)
- H4C3: reported as HIST1H4C; single-cell sequencing (PMID 28457750)
- TMSB15A: single-cell sequencing (PMID 28457750)
- TMEM107: single-cell sequencing (PMID 28457750)
- NUDT1: single-cell sequencing (PMID 28457750)
- TTK: single-cell sequencing (PMID 28457750)
- AMZ2P1: single-cell sequencing (PMID 28457750)
- SKA2: single-cell sequencing (PMID 28457750)
- EIF2S3: single-cell sequencing (PMID 28457750)
- MIGA1: reported as FAM73A; single-cell sequencing (PMID 28457750)
- RCHY1 (ring finger and CHY zinc finger domain containing 1): single-cell sequencing (PMID 28457750)
- PCDH17 (protocadherin 17): single-cell sequencing (PMID 28457750)
- MDK: single-cell sequencing (PMID 28457750)
- DPH3: single-cell sequencing (PMID 28457750)
- NSMCE2: single-cell sequencing (PMID 28457750)
- TMEM116: single-cell sequencing (PMID 28457750)
- THY1: single-cell sequencing (PMID 28457750)
- ZBTB2 (zinc finger and BTB domain containing 2): single-cell sequencing (PMID 28457750)
- RPAP2: single-cell sequencing (PMID 28457750)
- C22orf39: single-cell sequencing (PMID 28457750)
- ANO10: single-cell sequencing (PMID 28457750)
- JAM3: single-cell sequencing (PMID 28457750)
- MEIS2 (Meis homeobox 2): single-cell sequencing (PMID 28457750)
- LOC441081: single-cell sequencing (PMID 28457750)
- RAB1B: single-cell sequencing (PMID 28457750)
- ZEB1: single-cell sequencing (PMID 28457750)
- FSTL1: single-cell sequencing (PMID 28457750)
- PROCR: single-cell sequencing (PMID 28457750)
- BRD3: single-cell sequencing (PMID 28457750)
- ARL4A: single-cell sequencing (PMID 28457750)
- TMSB4X: single-cell sequencing (PMID 28457750)
- LDB2: single-cell sequencing (PMID 28457750)
- PTEN (phosphatase and tensin homolog): single-cell sequencing (PMID 28457750)
- CBX1: single-cell sequencing (PMID 28457750)
- ITGA5: single-cell sequencing (PMID 28457750)
- CKS1B: single-cell sequencing (PMID 28457750)
- LIFR: single-cell sequencing (PMID 28457750)
- MYO1C: single-cell sequencing (PMID 28457750)
- BIRC5 (baculoviral IAP repeat containing 5): single-cell sequencing (PMID 28457750)
- SPATS2L: single-cell sequencing (PMID 28457750)
- SPTBN1: single-cell sequencing (PMID 28457750)
- PSMB3: single-cell sequencing (PMID 28457750)
- S100A4: single-cell sequencing (PMID 28457750)
- ANP32E: single-cell sequencing (PMID 28457750)
- MRPS34: single-cell sequencing (PMID 28457750)
- ELK3: single-cell sequencing (PMID 28457750)
- SMAD1: single-cell sequencing (PMID 28457750)
- ZNF286A: single-cell sequencing (PMID 28457750)
- HAPLN1: single-cell sequencing (PMID 28457750)
- ST8SIA1: single-cell sequencing (PMID 28457750)
- ZNF362 (zinc finger protein 362): single-cell sequencing (PMID 28457750)
- ZNF652 (zinc finger protein 652): single-cell sequencing (PMID 28457750)
- PCLAF: reported as KIAA0101; single-cell sequencing (PMID 28457750)
- STMN1: single-cell sequencing (PMID 28457750)
- MRPL13: single-cell sequencing (PMID 28457750)
- IDH2: single-cell sequencing (PMID 28457750)
- CMTM7: single-cell sequencing (PMID 28457750)
- PRR11: single-cell sequencing (PMID 28457750)
- SNRPD1: single-cell sequencing (PMID 28457750)
- RAD51: single-cell sequencing (PMID 28457750)
- LRRN3: single-cell sequencing (PMID 28457750)
- GNG11: single-cell sequencing (PMID 28457750)
- FIRRM: single-cell sequencing (PMID 28457750)
- LMNB2 (lamin B2): single-cell sequencing (PMID 28457750)
- LIMS1: single-cell sequencing (PMID 28457750)
- SERPING1: single-cell sequencing (PMID 28457750)
- KIF20B: single-cell sequencing (PMID 28457750)
- CDCA5: single-cell sequencing (PMID 28457750)
- PDE6D: single-cell sequencing (PMID 28457750)
- DAB2: single-cell sequencing (PMID 28457750)
- BUB3: single-cell sequencing (PMID 28457750)
- SLIT2: single-cell sequencing (PMID 28457750)
- H2AZ1 (H2A.Z variant histone 1): reported as H2AFZ; single-cell sequencing (PMID 28457750)
- SEP11: single-cell sequencing (PMID 28457750)
- AP1S2: single-cell sequencing (PMID 28457750)
- CENPU (centromere protein U): single-cell sequencing (PMID 28457750)
- TUBB6: single-cell sequencing (PMID 28457750)
- BCHE: single-cell sequencing (PMID 28457750)
- WDHD1: single-cell sequencing (PMID 28457750)
- PEAR1: single-cell sequencing (PMID 28457750)
- TSPAN12: single-cell sequencing (PMID 28457750)
- HMGN2: single-cell sequencing (PMID 28457750)
- BCAT1: single-cell sequencing (PMID 28457750)
- ARL8B: single-cell sequencing (PMID 28457750)
- SLC35E3 (solute carrier family 35 member E3): single-cell sequencing (PMID 28457750)
- CDK13: single-cell sequencing (PMID 28457750)
- CDC42EP2: single-cell sequencing (PMID 28457750)
- RCBTB2: single-cell sequencing (PMID 28457750)

Cell type: Endothelial cell, Fetal gonad
Cell Ontology: CL:0000115
Papers: Single-Cell RNA-Seq Analysis Maps Development of Human Germline Cells and Gonadal Niche Interactions. Cell stem cell 2017 (PMID 28457750)
